# PBX2 (PBX homeobox 2)

Organism: Homo sapiens
Source: ChEA3 tissue library, ovary
Content: genes co-expressed with the factor in samples of this tissue

Co-expressed genes (300):
SALL2, ZNF496, VANGL2, SNRNP200, PRRC2A, ZMYM3, SOX12, CCDC8, RGL2, ILF3, BCL9, SLC25A23, ASXL1, MARCKSL1, SMARCA4, MBD6, MTCL2, RNF44, GLYR1, CBX2, SETD1A, ACIN1, RNF187, BAG6, DVL3,
EHMT2, ZMIZ1, DDX39B, TBC1D10B, PNMA8A, ARHGEF25, ATP8B2, TTLL4, SYNGAP1, GSK3A, HNRNPUL1, FOXK2, RING1, AKAP8L, GDF11, SRRM2, ZNF362, ZCCHC3, FBXL19, TRRAP, LSM14B, ZKSCAN8, SRCAP, DVL2, NLGN2,
MYH10, HNRNPA0, ZNF512B, LDB1, CRTC1, ANP32A, SMARCC1, CHERP, CCDC88C, SCAF4, MTMR4, IGF2BP1, FUS, RCOR2, BOC, BAZ2A, PRR12, ENTREP3, ABCC1, MEX3A, ZNF746, TRIM65, AGPAT1, UBE2O, IFT140,
SLC7A10, SEMA4C, GNL1, ZNF358, COL26A1, SPEN, CTDSP2, GPAT2, UPF1, NEO1, INPPL1, HDAC5, AHDC1, GRAMD1A, ITM2C, ZBTB12, CSK, PLCG1, NISCH, DENND4B, EEF1A1P5, MAGEF1, CHPF2, NAB2, CDC42EP5,
ZBED3, ZBTB22, PTOV1, CREBBP, SELENON, NOL4L, PRRC2B, RP11-206L10.2, ISYNA1, NCOA6, CSNK1D, MTA1, TMEM94, MAU2, SLC4A2, PLAGL2, TET3, RP11-298I3.5, FBXO17, BCOR, TNPO2, LTBP4, KIAA1549, TNNT1, PRKCSH,
KMT2D, YPEL3, ZYX, NPRL3, RAI1, ZNF687, PCGF2, TBKBP1, SEC14L1, CHD4, OLFM2, MAZ, WIZ, PPP1R9B, MAML3, SLC35E2B, ST3GAL2, CASKIN2, PNMA3, CPSF1P1, LARP1, PPP5C, HNRNPA1, TTC28, NME4,
PCBP1, TTYH2, ANKS1A, TBC1D17, LEMD2, MED25, RPRD2, NCOR2, DUX4L50, LMNB1, APLP1, SNHG32, MACROH2A2, SH3BP1, ARHGAP39, MLLT1, PABPN1, EFNB1, CHD8, FZD2, MCM2, DDR1, AKNA, SSBP3, NES,
HCFC1, KHSRP, ZNF853, KCTD15, HNRNPA3, EZH2, S1PR5, DCAF15, CYBC1, DAG1, ATP13A1, ATF6B, FBN3, PTMS, SMG7, NCOA5, AGBL5, FOXRED2, CBX8, REPIN1, HIP1, FBRS, RNF31, ATXN7L3, ESPNL,
GIGYF1, TYK2, PGS1, EP300, RP11-424C20.2, EP400, OBSCN-AS1, HDAC7, HS3ST6, PCNT, GMIP, CCND2, ERF, ARID1A, PRMT2IP, SLC44A2, RPS10-NUDT3, JUP, FAM90A26, SF3A1, EHMT1, FBXL12, FOXO4, CXXC4, INTS3,
ELAVL1, LPAR2, TAF4, RAB11B, FLOT1, GGA2, GLI1, CHST10, CAD, GRK2, KANSL1, AXIN2, FHL3, SPINDOC, CEP131, ARHGEF11, FKBP10, CERS1, NASP, FSD1, POM121, FAM193B, SERPINH1, SON, AC010886.2,
NOVA1, UNC119B, DNMT3A, EFNA2, FGFBP3, PICK1, RACK1, MKRN4P, ARID3A, PLCXD1, SGSH, TUBB7P, NR2F6, HMGA1P8, STAG3, ARHGEF17, BRD1, RP11-496I2.5, ARMCX4, MYADML, MED12, ZNF319, MKRN1, RXRB, ESPL1,
KDM5C, CTXN1, MT-ND6, PIK3R2, ARMCX2, WNK2, CRAMP1, WDTC1, TEAD3, DNM2, PARP1, TCF7L1, GNAS, NEURL4, RADIL, VARS1, PAX8, BAHCC1, CCDC88B, POLR1A, MEST, DLG4, PRKD2, KDM4B, RASL12
